PRPF19-related neurodevelopmental disorder
Homo sapiens, GenCC gene-disease validity submissions

Identifier: MONDO:1040005

Genes (1):
- PRPF19 (pre-mRNA processing factor 19): moderate (autosomal dominant, G2P) PMID:37962958
